Organism: Mus musculus
Source: MSigDB 2026.2.Mm, GO biological process

Members (8):
Cpe Mecp2 Rtn4 Lrrk2 Il1b Bcl11a Shox2 Map3k13

Gene list: GOBP_REGULATION_OF_BRANCHING_MORPHOGENESIS_OF_A_NERVE
regulation of branching morphogenesis of a nerve
Exact source: GO:2000172
